PATZ1 (POZ/BTB and AT hook containing zinc finger 1)
Homo sapiens, ChEA3 tissue library, ovary

Content: genes co-expressed with the factor in samples of this tissue

Co-expressed genes (300):
KIF2B, KARS1P3, STAG3L5P, MTMR12, KCNA7, AC067945.3, RP5-1099C19.2, FES, POLR3D, ARHGAP35, CFAP73, SIX3, UBE2MP1, RGS13, FLT3LG, KCNJ3, SMIM21, RP11-490H24.5, DIAPH2, TCEAL6, AP002962.1, AC109486.1, USP17L19, ZNF589, ZNF277,
SPPL2B, TUT7, RP11-341N2.5, RPL6P27, GBP1P1, CSNK1A1, C3, RP11-134E15.2, KNTC1, DCLRE1C, RP1-95L4.2, LTBP2, CYP4V2, RP13-582O9.6, RP11-229P13.27, YPEL2, SMARCB1, CKS1BP6, NADK2, CTC-539A10.7, RTL1, ATXN7L1, SUCLG2P4, BCL6B, ZNF521,
TRIM21, GPR85, DHRS12, PLXDC1, RPS3AP35, ABHD1, CARD8, KCNK17, KIAA0408, AC009022.1, TLK2P1, RP11-788M5.3, PTPN18, MRPL28, RP11-1277A3.2, MX2, RP11-249L21.4, ATAT1, AC016894.1, CUL9, PGAM1P10, SLC37A2, BDP1, SUMO2P1, CEACAM1,
RP11-1396O13.2, NEDD8-MDP1, DNAJB12, RP11-489M13.1, BDH1, TAL1, NEUROD1, RP11-1G11.2, PRKY, DCAF1, NPM1P39, FTO, RP11-354K4.1, SLC25A48, CH17-60O17.11, IGHVII-44-2D, RP11-514O12.4, OR5P4P, ZBTB3, ZBTB7A, FAM231D, CARM1LP, PCDHGB8P, ZNF660, RP11-409C19.2,
PTMAP4, SLC71A3P, CSNK1E, AKR1C5P, TAS2R20, COG7, RP11-603B24.1, UHRF2P1, RP11-325E14.5, PLAA, ZNF141, SBK1, INPP5K, RP11-568G20.2, ARHGEF19, C3orf62, SCUBE2, RP4-592A1.2, RP11-1H8.6, OAZ1, LL0XNC01-116E7.5, CHMP3, RPS20P4, CCT6A, JAG1,
RP11-369G6.2, RUNX1T1, TLK2, RP11-126O22.9, PABPC1P1, MECOM, MAP1LC3A, ANGPT4, INO80C, PGAM1P9, DACT1, CHCHD3, REDIC1, STIM1, MTND1P8, AC010240.2, RP11-576C12.1, AL356585.1, AL356585.2, RP11-797H7.1, RAPGEF2, SLC25A38, TMCO5B, CAPS2, DASS-23B5.1,
RP11-52B19.10, RPAP1, ABR, ZSCAN5DP, CSNK1G3, IFT70A, TDRD6, VPS41, MLLT3, HMGB3P26, TBL1Y, GIPR, RP11-113A11.1, RAB35, RP11-506H20.2, ATAD3C, GTF2IP1, TAS2R31, MTND5P27, RPL14P1, GOT2, ZC3H12D, CTD-2574D22.6, ZNF418, GRAMD4P3,
CTD-2647E9.1, TMEM212, TRIM63, NCALD, AC016734.2, CTD-2102P23.1, C1DP4, PAQR7, TNFRSF17, COLEC12, SHLD1, CTC-479C5.12, GU182343.1, RP11-486O13.3, RP11-163E9.2, MARCHF2, MTCO1P11, GPR101, IGHV3-25, AZU1P1, GLDCP1, AL365273.1, BCAP31P1, PTCH2, C1QBPP1,
LL0XNC01-16G2.1, NRP1, TRIM24, AC092798.2, TRAF6P1, ZNF239, AC000374.1, RPL12P30, ZFP91-CNTF, PITPNM2, BRDT, SSUH2, RP11-570L14.1, PGAM1P12, OR4A48P, SPDYE18, RP13-75G22.1, ASMT, SLC18A1, CROCCP3, CFAP144P2, PRDX2P2, SF3A3P1, RPL7AP73, PCDHGA10,
DROSHA, RP11-46B11.2, RPS10P20, MTCO1P14, PHF5AP1, AP000357.4, SENP6, RP11-312J18.5, PLA2G2C, CGNL1, RP11-383F6.1, KDM3A, TSC1, RP11-341G5.2, CTD-2006C1.10, AL135791.1, HNRNPA3P3, KCTD7, KBTBD12, RP11-456J20.1, RPS3AP34, CXCL12, RP11-124D2.7, IDSP1, OR7E111P,
RP11-321N4.5, MMACHC, RP11-464D20.2, TSHZ3, LST1, RP11-485M7.1, GAPDHP55, N4BP2L2, AL023875.1, TTLL9, TEX9, CBX1P2, BORCS5, IGLL3P, MTATP8P2, RP11-54F2.1, RP11-455G16.1, ENPP7P12, NDUFAF4P1, NMNAT1, TREH, RP11-707M1.7, RBM41, DRC11, KDM2A,
PRDX3P1, PM20D1, RAB42, DR1, ELOCP33, PCDHB7, NCBP2AS2, RPS6KL1, RP11-77K12.7, CFAP144P1, FLI1, PHB1P5, GPR141, PEX7, HNRNPA1P53, SPIN2A, EFHD2, DSC2, CHMP7, RPSAP48, TFDP2, FNDC1, MTERF4, BNIP3P37, MEIG1
